# chemo

Organism: Homo sapiens
Source: Harmonizome dataset GeneRIF Biological Term Annotations
Set type: biological term
Association: gene-biological term associations from literature-supported statements describing functions of genes
Measurement: association by literature curation

Genes (14):
EGFR ERBB2 HIF1A HSPB1 IKBKE MAPT PTEN PTGS1 RAD51 REG1A SPHK2 STAT3 TCF7L2 UBE2C
